Organism: Mus musculus (genes given as human orthologs)
Source: Harmonizome dataset MPO Gene-Phenotype Associations
Set type: phenotype
Association: gene-phenotype associations from phenotyping studies of knockout mice
Measurement: association by various assays depending on phenotype

Genes (232):
AGA, SERPINA12, CPE, CRTC1, IGFBP3, COL1A1, EYA3, BDNF, LIN9, BBS1, EPB41L5, STAT3, GHRHR, NEIL1, SQSTM1, PANK1, COL2A1, B3GNT5, SPRN, CBL, CRH, CINP, BBS4, SNAP47, IAPP,
POMC, CSF2, OPRM1, TGM2, BAG3, GUCY2C, MC4R, H19, RAPGEF3, CEP19, BLOC1S6, CARTPT, MRAP2, PITX3, MKKS, FSHR, TTC39B, KLF6, AFF4, ASIP, BBS5, PDE6B, STAT5B, TRIM32, HDC,
DRD2, IL1R1, RSBN1, AHR, CYP19A1, NPY2R, TCEAL9, AR, PEX11A, KSR2, ESR1, MSTN, ADIPOQ, CELF4, TNF, OMA1, PER2, KLHDC2, VIM, TTC8, GPR12, DIO1, ANKRD26, BBS2, PRLH,
RYR1, FEN1, RNF10, IL5, PRKCI, SERF1A, ACADVL, AGRP, BBIP1, BRD2, GHR, BBS12, LHCGR, PYY, ALPI, NPY5R, RAI1, ZC3H4, PTGER1, MEP1B, NUAK2, HTR1B, TSFM, SMAD3, SPTBN2,
ZEB1, TACR3, TYK2, HTR2C, ATP8A1, TUB, PPARA, CDKN1A, KPTN, BRCA1, B9D1, SELENOM, PLSCR3, CDK4, CDKN2C, DMXL2, FMR1, SLC2A8, CEACAM1, SMARCA2, PRLHR, SLC6A9, ITPR3, HRH1, PEG3,
PRKAR2B, PREP, FAS, PCSK1, FGL1, HOXC10, PTGS2, TRPV1, KDM3A, PLEKHA1, GRB10, SLC47A1, SOCS2, LTA, SMG1, IGF2R, LPL, SNRPN, OCA2, ICAM1, DDI2, ZMIZ2, LEPR, ACE, RDH16,
TXNDC2, CSPG4, GPC3, IDUA, HFE, XYLB, CTF1, ALG13, TLR5, PPM1L, BCAM, IL6, MECP2, TRPC1, IRS2, NCOA3, NOS2, PPP1R3A, SIM1, SOST, CLOCK, MTHFD1, GNAS, HDAC6, THRA,
NTSR1, FFAR2, KRT7, CDKN1B, ESR2, RB1, WDTC1, NPY1R, GDF15, NMU, PNPLA2, GNRHR, THBS3, FGF21, ROCK1, UBE3A, ANGPTL6, NOS3, NHLH2, GCK, CORIN, MTUS1, HNF4G, ALS2, ANXA7,
HPRT1, DLL1, GPR39, LEP, MC3R, PTPN13, MMP9, CACNA1E, SHANK3, MARVELD2, LDLR, ALMS1, DDO, PDE3B, NPB, CSMD1, TERF2IP, EPM2A, ATXN2, INHBA, GRM8, GCG, DRG2, AZGP1, BRS3,
STC2, GSTP1, NCOA1, PDXK, CER1, SGCB, SCIMP

Set: increased body weight
Link: http://www.informatics.jax.org/searches/Phat.cgi?id=MP:0001260
